Organism: Macaca mulatta
Source: Gene Ontology annotations
Aspect: cellular component
Evidence codes: IEA electronic annotation

Genes annotated directly (1):
- MPEG1 (macrophage expressed 1): is active in, IEA

GO term: phagolysosome membrane
The lipid bilayer surrounding a phagolysosome.
Identifier: GO:0061474
Parent terms: is a lysosomal membrane; is a phagocytic vesicle membrane; part of phagolysosome
